microRNA set: GO0003151 outflow tract morphogenesis
Species: Rattus norvegicus
Database: miEAA, miRWalk GO mature

microRNAs (1):
rno-miR-31a-5p
